Gene list: GOBP_REGULATION_OF_MACROAUTOPHAGY
Species: Homo sapiens
Database: MSigDB 2026.2.Hs, GO biological process
Description: regulation of macroautophagy
Exact source: GO:0016241

Members (186):
ADCY10, ADRB2, AKT1, AMBRA1, ATG12, ATG14, ATG2A, ATG5, ATM, ATP13A2, ATP5IF1, ATP6V0A1, ATP6V0A2, ATP6V0B, ATP6V0C, ATP6V0D1, ATP6V0D2, ATP6V0E1, ATP6V0E2, ATP6V1A, ATP6V1B1, ATP6V1B2, ATP6V1C1, ATP6V1C2, ATP6V1D,
ATP6V1E1, ATP6V1E2, ATP6V1G1, ATP6V1G2, ATP6V1H, BAG3, BECN1, BNIP3, BNIP3L, C9orf72, CALCOCO2, CAPN1, CAPNS1, CASP3, CDC37, CDK5, CDK5R1, CDK5RAP3, CERS1, CHEK2, CLEC16A, CLN3, CSNK2A1, CSNK2A2, CTTN,
CUL1, DCN, DDRGK1, DELE1, DNM1L, EGFR, EIF2AK1, ELAPOR1, EPM2A, ERN1, EXOC1, EXOC4, EXOC7, EXOC8, FBXL4, FBXO2, FBXO7, FBXW7, FEZ1, FEZ2, FKBP8, FYCO1, FZD5, GAPDH, GBA1,
GNAI3, GPSM1, GSK3A, HDAC6, HK2, HSPB8, HTRA2, HTT, HUWE1, IKBKG, IL4, IRGM, KAT5, KDR, LACRT, LRRK2, LRSAM1, LYPLA1, MAP3K7, MAPK8, MOAP1, MTM1, MTMR8, MTOR, MUL1,
NAT8B, NEDD4, NOD2, NUPR1, OPTN, PARL, PHF23, PIK3C3, PIK3CA, PIK3R4, PINK1, PIP4K2A, PIP4K2B, PIP4K2C, PPTC7, PRKAA2, PRKACA, PRKN, PSMD14, QSOX1, RAB3GAP1, RAB3GAP2, RALB, RBX1, RHEB,
RNF31, RUBCN, RUFY4, SCFD1, SCOC, SEC22B, SESN1, SESN2, SESN3, SH3GLB1, SIRT1, SKP1, SLC25A4, SLC25A5, SMCR8, SNX18, SNX30, SNX32, SNX4, SNX5, SNX6, SNX7, SPTLC1, SPTLC2, SREBF1,
SREBF2, STING1, STUB1, TBC1D25, TBK1, TECPR1, TMEM39A, TOM1, TOMM7, TRIM13, TRIM32, TSC1, TSC2, TSPO, UBE2A, UBQLN1, UBQLN2, UBQLN4, UCHL1, UFL1, ULK1, USP30, USP33, USP36, UVRAG,
VDAC1, VPS13C, VPS13D, VPS26A, VPS26B, VPS35, WAC, WDR24, WDR45, WIPI1, ZDHHC19
